Organism: Arabidopsis thaliana
Source: Gene Ontology annotations
Aspect: biological process
Evidence codes: IDA direct assay; IEA electronic annotation; IGI genetic interaction; IMP mutant phenotype; TAS traceable author statement

Genes annotated directly (16):
- PHF1: acts upstream of or within, IMP PMID:16284308
- SULTR3;4 (sulfate transporter 3;4): acts upstream of or within, IDA PMID:31610248
- PHO2: acts upstream of or within, IMP PMID:9637070
- AT5G35730 (EXS (ERD1/XPR1/SYG1) family protein): involved in, IMP PMID:36856724
- PHT1;9: acts upstream of or within, IMP PMID:22578268
- PHT1;5: acts upstream of or within, IMP PMID:21628630 | involved in, IEA
- PHT2;1: acts upstream of or within, IMP PMID:12172020 | involved in, IEA
- PHT1;2: acts upstream of or within, TAS PMID:9872450 | involved in, IEA
- WRKY45 (WRKY DNA-binding protein 45): acts upstream of or within, IMP PMID:24586044
- PHO1: acts upstream of or within, IMP PMID:16668493
- PHT1;1: acts upstream of or within, IDA PMID:9192698 | involved in, IEA
- AT1G63010 (Major Facilitator Superfamily with SPX (SYG1/Pho81/XPR1) domain-containing protein): acts upstream of or within, IMP PMID:27029856
- AT5G03545: acts upstream of or within, IGI with PHT1;4, PHT1;1 PMID:16460506
- AT2G32295 (EXS (ERD1/XPR1/SYG1) family protein): involved in, IMP PMID:36856724
- AT4G11810 (Major Facilitator Superfamily with SPX (SYG1/Pho81/XPR1) domain-containing protein): acts upstream of or within, IMP PMID:27029856
- PHO1;H1 (EXS (ERD1/XPR1/SYG1) family protein): acts upstream of or within, IMP PMID:17461783

Genes annotated directly: involved in, IEA (4):
- PHT1;3
- PHT1;4
- PHT1;6
- PHT1;7

Further genes annotated to more specific terms (13):
- UCP5 (uncoupling protein 5)
- APC1 (Mitochondrial substrate carrier family protein)
- AT4G22990 (Major Facilitator Superfamily with SPX (SYG1/Pho81/XPR1) domain-containing protein)
- PHT4;3
- PHT3;3
- PHT3;1
- DIC3 (dicarboxylate carrier 3)
- ABCI17 (non-intrinsic ABC protein 3)
- PHT4;2
- DIC2 (dicarboxylate carrier 2)
- APC2
- PHT3;2
- APC3 (Mitochondrial substrate carrier family protein)

GO term: phosphate ion transport
The directed movement of phosphate ions into, out of or within a cell, or between cells, by means of some agent such as a transporter or pore.
Identifier: GO:0006817
Parent terms: is a inorganic anion transport
Child terms with annotated genes: phosphate ion transmembrane transport (16)
